Organism: Homo sapiens
Source: Harmonizome dataset HMDB Metabolites of Enzymes
Set type: metabolite
Association: protein-metabolite associations by manual literature curation
Measurement: association by literature curation

Genes (34):
CPT2, MOGAT1, LIPA, PLB1, MTTP, P4HB, APOA4, CES1, MOGAT2, LIPG, APOA5, DGAT2, APOC3, MGLL, APOE, PNPLA4, APOA1, LIPC, CETP, SLC27A1, LPL, PNLIP, LIPF, CPT1A, DGAT1,
PNLIPRP2, MOGAT3, CD36, PNPLA3, LIPE, PNLIPRP1, APOB, CEL, CPT1B

Set: TG(20:3n6/15:0/20:5(5Z,8Z,11Z,14Z,17Z))
Link: http://www.hmdb.ca/metabolites/HMDB53673
